Organism: Rattus norvegicus
Source: Gene Ontology annotations
Aspect: biological process
Evidence codes: IBA biological aspect of ancestor; IDA direct assay; IEA electronic annotation; IEP expression pattern; IMP mutant phenotype; ISO sequence orthology; ISS sequence or structural similarity

Genes annotated directly (31):
- Ace (angiotensin I converting enzyme): involved in, IMP PMID:19361967
- Adora2a (adenosine A2a receptor): acts upstream of or within, ISO | involved in, IMP PMID:12827647
- Adrb3 (adrenoceptor beta 3): involved in, IDA PMID:10555566
- Agrp (agouti related neuropeptide): involved in, IMP PMID:16604086
- Aoc3 (amine oxidase, copper containing 3): involved in, IMP PMID:17977742
- Bsx (brain specific homeobox): acts upstream of or within, ISO | involved in, IBA
- Cck (cholecystokinin): acts upstream of or within, ISO | involved in, IDA PMID:15890776; ISS PMID:15374756
- Cckar (cholecystokinin A receptor): involved in, IMP PMID:16728725
- Cd36 (CD36 molecule): involved in, IMP PMID:25477422
- Cd36l1 (CD36 molecule like 1): involved in, IMP PMID:25477422
- Cpt1a (carnitine palmitoyltransferase 1A): involved in, IMP PMID:12754501
- Drd1 (dopamine receptor D1): involved in, IDA PMID:12944496
- Hcrt (hypocretin neuropeptide precursor): involved in, IDA PMID:15961555; IBA
- Hrh3 (histamine receptor H3): involved in, IMP PMID:17189541
- Iapp (islet amyloid polypeptide): involved in, IMP PMID:15130879
- Lepr (leptin receptor): involved in, IMP PMID:12824696
- LOC134486712 (platelet glycoprotein 4-like): involved in, IMP PMID:25477422
- Nmu (neuromedin U): involved in, IDA PMID:10894543
- Npsr1 (neuropeptide S receptor 1): involved in, IMP PMID:20971145
- Npy5r (neuropeptide Y receptor Y5): involved in, IMP PMID:9795372
- Oprd1 (opioid receptor, delta 1): involved in, IMP PMID:15949635; IEA
- Oprk1 (opioid receptor, kappa 1): involved in, IMP PMID:11961051; IEA
- Oprl1 (opioid related nociceptin receptor 1): involved in, IMP PMID:11961051; IEA
- Oprm1 (opioid receptor, mu 1): involved in, IMP PMID:15949635; IEA
- Oxt (oxytocin/neurophysin I prepropeptide): involved in, IDA PMID:15380376
- Oxtr (oxytocin receptor): involved in, IMP PMID:15380376
- P2ry1 (purinergic receptor P2Y1): involved in, IMP PMID:17067301
- Pebp1 (phosphatidylethanolamine binding protein 1): involved in, IEP PMID:16132681
- Stat3 (signal transducer and activator of transcription 3): acts upstream of or within, ISO | involved in, ISS
- Tacr1 (tachykinin receptor 1): involved in, IMP PMID:17141213
- Trh (thyrotropin releasing hormone): involved in, IDA PMID:16959836

Genes annotated directly: acts upstream of or within, ISO (10):
Atp8a2, Bbs12, Prlh, Lep, Th, Pyy, Tmem18, Uchl3, Bbip1, Uchl1

Further genes annotated to more specific terms (9):
C1qtnf4, Cntn2, Col6a1, Fabp1, Gdf15, Gfral, Guca2b, Nmur2, Rmi1

GO term: eating behavior
The specific behavior of an organism relating to the intake of food, any substance (usually solid) that can be metabolized by an organism to give energy and build tissue.
Identifier: GO:0042755
Synonyms: eating behaviour
Parent terms: is a feeding behavior
Child terms with annotated genes: reduction of food intake in response to dietary excess (11)
